Organism: Mus musculus
Source: Gene Ontology annotations
Aspect: cellular component
Evidence codes: IBA biological aspect of ancestor; IEA electronic annotation; ISO sequence orthology; ISS sequence or structural similarity

Genes annotated directly (3):
- Lsm4 (LSM4 homolog, U6 small nuclear RNA and mRNA degradation associated): part of, ISO
- Lsm2 (LSM2 homolog, U6 small nuclear RNA and mRNA degradation associated): part of, ISS; ISO
- Lsm5 (LSM5 homolog, U6 small nuclear RNA and mRNA degradation associated): part of, ISS; IBA; IEA; ISO

Genes annotated directly: part of, ISS; IEA; ISO (4):
Lsm3, Lsm6, Lsm7, Lsm8

GO term: Lsm2-8 complex
A heteroheptameric, nuclear protein complex composed of Lsm2, Lsm3, Lsm4, Lsm5, Lsm6, Lsm7, and Lsm8, or orthologs thereof, that selectively binds to snRNAs, in particular U6 or U6atac snRNAs, and also to unspliced transcripts localized within the nucleus.
Identifier: GO:0120115
Parent terms: is a Sm-like protein family complex
